GO term: inosine catabolic process
Species: Aspergillus nidulans FGSC A4
Database: Gene Ontology annotations
Description: The chemical reactions and pathways resulting in the breakdown of inosine, hypoxanthine riboside, a nucleoside found free but not in combination in nucleic acids except in the anticodons of some tRNAs.
Identifier: GO:0006148
Synonyms: inosine breakdown; inosine catabolism; inosine degradation
Parent terms: is a inosine metabolic process; is a purine ribonucleoside catabolic process
Aspect: biological process
Evidence codes: IBA biological aspect of ancestor; IEA electronic annotation

Genes annotated directly (2):
- ANIA_06490 (purine-nucleoside phosphorylase): involved in, IBA
- ANIA_04591 (phosphoribomutase PRM15): involved in, IEA
